TG(22:1(13Z)/20:2n6/22:2(13Z,16Z))
Homo sapiens, Harmonizome dataset HMDB Metabolites of Enzymes

Link: http://www.hmdb.ca/metabolites/HMDB51704
Set type: metabolite
Association: protein-metabolite associations by manual literature curation
Measurement: association by literature curation

Genes (34):
APOA1, APOA4, APOA5, APOB, APOC3, APOE, CD36, CEL, CES1, CETP, CPT1A, CPT1B, CPT2, DGAT1, DGAT2, LIPA, LIPC, LIPE, LIPF, LIPG, LPL, MGLL, MOGAT1, MOGAT2, MOGAT3,
MTTP, P4HB, PLB1, PNLIP, PNLIPRP1, PNLIPRP2, PNPLA3, PNPLA4, SLC27A1
